# RORA (RAR related orphan receptor A)

Organism: Homo sapiens
Source: ChEA3 tissue library, endocrine glands
Content: genes co-expressed with the factor in samples of this tissue

Co-expressed genes (300):
COBLL1, DDR2, GASK1B, AOX1, PDGFD, MINAR1, FOSL2, C7, PHACTR2, STEAP4, MAP3K5, DDI1, TBC1D4, ABHD2, SERINC5, AVPR1A, C3, CYCSP38, ABCA1, EPS15, PGM5, NXPH1, PRKCA, BABAM2, SLC35F5,
ABCA8, GATA6, ITGA1, LRRC8C, WNK3, SLC40A1, MYO7A, PLEKHA5, CYB561A3, TBX3, COQ8A, STAT5A, RAPGEF4, PDZRN3, C2CD2, SLC16A9, BMPR2, CPEB4, KCNK2, NEK7, CBLN4, FBXO21, LRP1, STAB1, MTRNR2L12,
SLIT2, EDNRB, RP11-509P12.1, SCD5, HSPG2, CACHD1, LAMC3, APOE, SSTR5, AC104651.3, PDGFRA, HTR2B, RNF144A, GPAM, S1PR3, GNS, ATRNL1, NUDT4, PCNX1, ALDH7A1P2, EPHX1, DDB1, PLD1, NLK, DST,
SLC23A2, PLSCR4, HGF, DNAI3, SLC12A2, GTF3AP2, ITPR2, RUNDC3B, TNXA, COX6CP18, DNER, MBNL3, TGFBR3, CCNJP2, ZEB2, NEURL1B, ANKS1A, H6PD, C4B, KLF14, SH3RF3, ARHGAP21, RP11-160H12.3, ZNF275, RMND5A,
PID1, PDE8A, CHMP1B2P, MRPS36P4, ALAS1, HS6ST1, GS1-115G20.2, RHOB, ATR, MTRNR2L8, PTPRS, VTN, RPL38P3, SERPINA5, TLR4, SREBF1, GAREM1, ASTN1, DPYSL2, FBLN5, PNRC1, CD14, RAB30, HMBOX1, ADAMTSL2,
PALM2AKAP2, KCTD3, FHL5, ATP5PBP1, SLCO2B1, CDCA4P4, PLCL2, VPS13A, IRS2, MCF2L2, RPS20P31, MAN1A1, SLMAP, CYP11B1, ERN1, ABCB1, KLHL4, SH3PXD2B, KLF4P1, CTD-2372A4.1, MERTK, CILK1, RDX, FBXL7, ALDH1L1,
RGS7BP, CRISPLD2, USP53, RNF150, AC092881.1, FREM1, RXFP1, EVI5, RP11-491H9.3, NID1, RBM22P3, TCF3P1, TRIM33, MTRNR2L1, HSPA8P14, SSXP10, RP11-712L6.8, TMEM106B, SHISA8, KCNJ5, NDRG4, RP11-673D15.7, FAM13B, SLC47A1, CSNK1G2P1,
RNFT1P2, RP11-346E8.1, TSHZ2, RFX7, TPD52L1, C11orf96, KRT8P50, TCAF1P1, KLHL21, TNS1, FERMT1, CACNA2D1, FMO2, RP5-979D14.1, SLC6A6, NRCAM, RP11-275F13.3, LY6D, GUCY1A2, LRRC8B, SLC5A9, RASSF8, FAM43B, MRC1, CCN3,
KRT8P44, CYP17A1, AGTR1, PHLPP1, IREB2, KCNQ1, CALN1, RBMXL3, SRPX, RP5-1163L11.2, RP11-666F17.2, VGLL3, CHST11, SEMA6A, CBLB, ITGA8, YWHAQP6, RP11-57K17.1, IGSF11, TLL1, CD163, RP4-593M8.1, ZNF516, AC121251.1, NFASC,
RHOBTB3, USP9X, PABPC1P7, PRPS2, ATP2B3, ADGRV1, ARHGAP32, RP11-478C6.2, RIC1, DLG2, RP11-420B22.2, SELENOP, C1orf21, TRIM24, SPATA31B1P, CSF1R, VSIG4, SLC16A10, RP11-641C17.3, ZNF299P, EMILIN1, PREX1, ADH1B, SHC3, FAM135B,
UBR3, CEBPB, AGKP1, VAT1L, DCN, NUDT19P4, PLXDC2, ZFHX4, TNRC18P1, FSTL1, RP4-714D9.4, RP11-674I16.2, UTY, F8, GPC1, AC069063.2, NCOA3, RP3-509L4.3, FOXN3, VEPH1, ZCCHC2, LRRC8D, MOXD1, IGSF10, PAQR5,
STAT5B, RAB31, RHOT1, ZNF518B, RP3-400B16.2, DGKG, PSAP, PELO, C1R, MTCO2P11, GNA13, RANBP3L, DHCR24, JADE3, LMBR1, MCFD2, RP11-502M1.1, SPTBN1, TMEM165, GRID2, IL6ST, RREB1, PGR, ZNF444P1, PLCXD3
